mmu-miR-1194
Mus musculus, DIANA-TarBase v9

Targets supported by HITS-CLIP (34):
Ranbp2, Khnyn, Pdcd6ip, Bcl11b, Tnks2, Zfp280b, Plagl2, Wasl, Zbtb18, Irf4, Bmpr2, Dicer1, Ptpra, Sema4d, Mreg, Cbx5, Mlec, Nucb2, Eif4g1, Pim1, Plag1, Cpeb4, Igf1r, Bora, Rac1,
Lbr, Zmat3, Hsp90ab1, Nfe2l2, Ctcf, Sgo1, Tln1, Socs1, Smg8
